Organism: Homo sapiens
Source: Probes & Drugs

Targets (4):
- ALDH1A1 (aldehyde dehydrogenase 1 family member A1): biochemical pActivity 5.55
- NPC1 (NPC intracellular cholesterol transporter 1): biochemical pActivity 6.35
- RAB9A (RAB9A, member RAS oncogene family): biochemical pActivity 6.15
- SMN1 (survival of motor neuron 1, telomeric): biochemical pActivity 4.9

Compound: PD227597
